Organism: Arabidopsis thaliana
Source: Gene Ontology annotations
Aspect: molecular function
Evidence codes: IEA electronic annotation

Genes annotated directly (1):
- D27: enables, IEA

GO term: beta-carotene isomerase activity
Catalyzes the reaction: all-trans-beta-carotene = 9-cis-beta-carotene.
Identifier: GO:0106365
Parent terms: is a cis-trans isomerase activity
